# spondyloperipheral dysplasia

Organism: Mus musculus
Source: Alliance of Genome Resources disease annotations
Evidence codes: IEA electronic annotation

An osteochondrodysplasia characterized by platyspondyly, brachydactyly type E changes, bilateral short ulnae, and mild short stature that has material basis in heterozygous mutation in the COL2A1 gene on chromosome 12q13.11.

Associated genes (1):
- Col2a1 (collagen, type II, alpha 1): implicated via orthology, IEA based on COL2A1 (Hsa)

Identifier: DOID:0112195
Synonyms: familial spondyloepiphyseal dysplasia; spondyloperipheral dysplasia, short ulna; spondyloperipheral dysplasia-short ulna syndrome; spondyloperipheral dysplasia with short ulna
Parent terms: is a autosomal dominant disease; is a osteochondrodysplasia
